Organism: Drosophila melanogaster
Source: Gene Ontology annotations
Aspect: biological process
Evidence codes: IBA biological aspect of ancestor; IEA electronic annotation; IMP mutant phenotype; TAS traceable author statement

Genes annotated directly (31):
- ap (apterous): involved in, IMP PMID:11076753; TAS PMID:12111720
- atl (atlastin): involved in, IMP PMID:19341724
- CG11617 (uncharacterized protein): involved in, IBA
- Dr (Drop): involved in, TAS PMID:12111720
- Dys (Dystrophin): involved in, IMP PMID:17543506
- ewg (erect wing): involved in, IMP PMID:10330140; IMP PMID:2492244; IMP PMID:8565844
- fru (fruitless): involved in, IMP PMID:10934470; IMP PMID:8978612
- how (held out wings): involved in, IMP PMID:9118803; IMP PMID:9169854
- kon (kon-tiki): involved in, IMP PMID:17488626
- Kr (Kruppel): involved in, TAS PMID:12111720
- lmd (lame duck): involved in, IMP PMID:11782407
- mbl (muscleblind): involved in, IMP PMID:9334280
- Mef2 (Myocyte enhancer factor 2): involved in, IMP PMID:12366381
- Mhc (Myosin heavy chain): involved in, IMP PMID:10471711
- mir-252 (mir-252 stem loop): involved in, IMP PMID:23107381
- mys (myospheroid): involved in, IMP PMID:2492244
- nau (nautilus): involved in, TAS PMID:12111720; IMP PMID:17376873; IEA
- pcs (parcas): involved in, IMP PMID:16987509
- raptor (raptor): involved in, IMP PMID:25866192
- retn (retained): involved in, IMP PMID:10477301
- rt (rotated abdomen): involved in, IMP PMID:16219785
- Scgbeta (Sarcoglycan beta): involved in, IEA
- slou (slouch): involved in, TAS PMID:12111720
- sls (sallimus): involved in, IEA
- SmD3 (Small ribonucleoprotein particle protein SmD3): involved in, IMP PMID:8878684
- sr (stripe): involved in, IMP PMID:2492244
- Tsp (Thrombospondin): involved in, IMP PMID:17314133
- tw (twisted): involved in, IMP PMID:16219785
- wap (wings apart): involved in, IMP PMID:24026097
- Wnt2 (Wnt oncogene analog 2): involved in, IMP PMID:11884040
- wupA (wings up A): involved in, IMP PMID:1899228

Further genes annotated to more specific terms (21):
Alk, bap, ed, Grip, HLH54F, hoip, htl, jeb, kirre, klar, LamC, mbc, Msp300, pyr, rhea, salm, sns, ths, up, Vrp1, wg

GO term: muscle organ development
The process whose specific outcome is the progression of the muscle over time, from its formation to the mature structure. The muscle is an organ consisting of a tissue made up of various elongated cells that are specialized to contract and thus to produce movement and mechanical work.
Identifier: GO:0007517
Parent terms: is a animal organ development; is a muscle structure development
Child terms with annotated genes: visceral muscle development (15); muscle organ morphogenesis (7); skeletal muscle organ development (2)
